Disease: Klatskin's tumor
Species: Mus musculus
Database: Alliance of Genome Resources disease annotations
Description: An intrahepatic cholangiocarcinoma arising near or at the confluence of the right and left hepatic ducts.
Identifier: DOID:4927
Synonyms: hilar cholangiocarcinoma; hilar cholangiocarcinomas; hilar cholangiocellular carcinoma; Klatskin's tumour; Klatskins tumor; Klatskin tumor
Parent terms: is a intrahepatic cholangiocarcinoma
Evidence codes: IEA electronic annotation

Associated genes (5):
- Gata6 (GATA binding protein 6): implicated via orthology, IEA based on GATA6 (Hsa)
- Kmt2c (lysine (K)-specific methyltransferase 2C): implicated via orthology, IEA based on KMT2C (Hsa)
- Prex2 (phosphatidylinositol-3,4,5-trisphosphate-dependent Rac exchange factor 2): implicated via orthology, IEA based on PREX2 (Hsa)
- Kras (Kras proto-oncogene, GTPase): implicated via orthology, IEA based on KRAS (Hsa)
- Arid1a (AT-rich interaction domain 1A): implicated via orthology, IEA based on ARID1A (Hsa)
